Organism: Homo sapiens
Source: Harmonizome dataset DisGeNET Gene-Disease Associations
Set type: disease
Association: gene-disease associations curated from genetic association studies
Measurement: genetic association by data aggregation from genome-wide association and other genetic association studies

Genes (9):
ABCC3, DRD2, HSD3B1, HSD3B2, PRL, SLC6A3, SRD5A1, SRD5A2, TH

Gene list: Chiari-Frommel Syndrome
Link: https://www.disgenet.org/browser/0/1/0/C0008043
